calcium-induced calcium release activity (GO:0048763)
Mus musculus, miEAA, GO Annotations indirect mature

microRNAs (22):
- mmu-miR-129-1-3p
- mmu-miR-129-2-3p
- mmu-miR-150-5p
- mmu-miR-17-5p
- mmu-miR-185-5p
- mmu-miR-1896
- mmu-miR-1943-5p
- mmu-miR-1971
- mmu-miR-1981-5p
- mmu-miR-3064-5p
- mmu-miR-3083-5p
- mmu-miR-3085-3p
- mmu-miR-3094-5p
- mmu-miR-3110-5p
- mmu-miR-340-5p
- mmu-miR-3473a
- mmu-miR-3473b
- mmu-miR-425-5p
- mmu-miR-5125
- mmu-miR-5127
- mmu-miR-882
- mmu-miR-883b-5p
